microRNA set: WP500 Glycogen Metabolism
Species: Homo sapiens
Database: miEAA, miRWalk Pathways mature

microRNAs (63):
- hsa-miR-877-3p
- hsa-miR-17-5p
- hsa-miR-122-5p
- hsa-miR-124-3p
- hsa-miR-215-5p
- hsa-miR-92a-3p
- hsa-miR-425-5p
- hsa-miR-30e-3p
- hsa-miR-30a-5p
- hsa-let-7a-5p
- hsa-miR-769-3p
- hsa-miR-93-5p
- hsa-let-7b-5p
- hsa-miR-149-5p
- hsa-miR-598-3p
- hsa-miR-155-5p
- hsa-mir-31
- hsa-miR-27b-3p
- hsa-miR-25-3p
- hsa-miR-615-3p
- hsa-miR-26a-5p
- hsa-miR-1914-5p
- hsa-miR-34a-5p
- hsa-miR-125a-5p
- hsa-miR-24-3p
- hsa-miR-941
- hsa-miR-197-3p
- hsa-miR-340-3p
- hsa-miR-421
- hsa-miR-142-3p
- hsa-miR-15a-5p
- hsa-miR-191-5p
- hsa-miR-26b-5p
- hsa-let-7c-5p
- hsa-miR-98-5p
- hsa-miR-7-5p
- hsa-miR-335-5p
- hsa-miR-10a-5p
- hsa-miR-31-3p
- hsa-miR-193b-3p
- hsa-miR-1-3p
- hsa-miR-222-3p
- hsa-miR-125b-5p
- hsa-miR-320a-3p
- hsa-miR-103a-3p
- hsa-miR-32-5p
- hsa-miR-326
- hsa-miR-505-5p
- hsa-miR-148b-3p
- hsa-miR-138-5p
- hsa-miR-31-5p
- hsa-miR-423-3p
- hsa-miR-744-5p
- hsa-miR-455-3p
- hsa-miR-106b-5p
- hsa-miR-365a-3p
- hsa-miR-20a-5p
- hsa-miR-590-3p
- hsa-let-7e-5p
- hsa-miR-16-5p
- hsa-miR-106a-5p
- hsa-miR-484
- hsa-miR-192-5p
